Organism: Caenorhabditis elegans
Source: Gene Ontology annotations
Aspect: biological process
Evidence codes: IBA biological aspect of ancestor

Genes annotated directly (3):
- F35G2.1 (Sulfhydryl oxidase): involved in, IBA
- F47B7.2 (Sulfhydryl oxidase): involved in, IBA
- T10H10.2 (Sulfhydryl oxidase): involved in, IBA

Further genes annotated to more specific terms (2):
lam-1 ten-1

GO term: extracellular matrix assembly
The aggregation, arrangement and bonding together of the extracellular matrix.
Identifier: GO:0085029
Parent terms: is a cellular component assembly; is a extracellular matrix organization
Child terms with annotated genes: basement membrane assembly (2)
